# GO0045862 positive regulation of proteolysis

Organism: Mus musculus
Source: miEAA, miRWalk GO mature

microRNAs (11):
- mmu-miR-340-5p
- mmu-miR-34b-5p
- mmu-miR-9-5p
- mmu-miR-17-5p
- mmu-miR-132-3p
- mmu-miR-26a-5p
- mmu-miR-301b-3p
- mmu-miR-15a-5p
- mmu-miR-181a-5p
- mmu-miR-24-3p
- mmu-mir-132
